Organism: Mus musculus
Source: Gene Ontology annotations
Aspect: biological process
Evidence codes: IBA biological aspect of ancestor; IEA electronic annotation; IMP mutant phenotype; ISA sequence alignment; ISO sequence orthology; ISS sequence or structural similarity; TAS traceable author statement

Genes annotated directly (23):
- Aatf (apoptosis antagonizing transcription factor): acts upstream of or within, IMP PMID:11071758
- Bpifb4 (BPI fold containing family B, member 4): acts upstream of or within, ISS (occurs in pericyte) PMID:36635236
- Cul4a (cullin 4A): involved in, IMP PMID:26711351; IBA; IEA; ISO
- Cul4b (cullin 4B): involved in, IMP PMID:26711351; IBA; IEA; ISO
- Ddx31 (DEAD/H box helicase 31): involved in, ISS; IBA; IEA; ISO
- Dhx37 (DEAH-box helicase 37): involved in, ISO
- Glul (glutamate-ammonia ligase): involved in, ISO
- Greb1l (growth regulation by estrogen in breast cancer-like): acts upstream of or within, IMP PMID:37852253
- Grwd1 (glutamate-rich WD repeat containing 1): involved in, ISS; IBA; IEA; ISO
- Ipo4 (importin 4): acts upstream of or within, ISO PMID:11823430
- Ipo9 (importin 9): acts upstream of or within, ISA PMID:11823430
- Ltv1: involved in, ISS
- Naf1 (nuclear assembly factor 1 ribonucleoprotein): involved in, IEA; ISS; IBA; ISO
- Nvl (nuclear VCP-like): involved in, ISS; IBA; IEA; ISO
- Pes1: acts upstream of or within, IMP PMID:12237316 | involved in, IEA
- Rbis: involved in, IEA; ISS; IBA; ISO
- Riox1 (ribosomal oxygenase 1): acts upstream of or within, TAS PMID:14742713
- Rps28 (ribosomal protein S28): involved in, ISS; IEA; ISO
- Rrn3 (RRN3 RNA polymerase I transcription factor homolog (yeast)): acts upstream of or within, IMP (occurs in fibroblast) PMID:15989966
- Rrp7a (ribosomal RNA processing 7 homolog A): involved in, ISS; IEA
- Surf6 (surfeit gene 6): acts upstream of or within, IMP PMID:16855206
- Urb2: involved in, IBA
- Xpo1 (exportin 1): involved in, IEA; ISO

Genes annotated directly: involved in, IEA (19):
Bms1 Bop1 Ddx47 Gar1 Imp3 Krr1 Mtg2 Noc4l Nop10 Rcl1 Rpl7a Rplp0 Rps6 Rrs1 Sbds Snu13 Tsr1 Wdr12 Wdr75

Shown not to apply (1):
- Abcf1 (ATP-binding cassette, sub-family F member 1): involved in, ISS

Further genes annotated to more specific terms (251):
1700009N14Rik, Abt1, Afg2a, Afg2b, Airim, Ak6, Brix1, Bud23, Bysl, C1d, C1qbp, Cinp, Dcaf13, Ddx10, Ddx18, Ddx27, Ddx28, Ddx3x, Ddx49, Ddx52, Ddx54, Ddx55, Dhx29, Dhx30, Dicer1,
Dimt1, Dis3, Dkc1, Dnttip2, Drosha, Ebna1bp2, Efl1, Eif2a, Eif5, Eif5b, Eif6, Emg1, Eral1, Ercc2, Eri1, Eri2, Eri3, Esf1, Exosc1, Exosc10, Exosc2, Exosc3, Exosc4, Exosc7, Exosc8,
Exosc9, Fastkd2, Fau, Fbl, Fbll1, Fcf1, Fdxacb1, Fsaf1, Ftsj3, Gemin4, Gm55359, Gtf2h5, Gtf3a, Gtpbp10, Gtpbp4, Gtpbp6, Gtpbp8, Heatr1, Heatr3, Hnrnpm, Imp4, Kri1, Las1l, Lsg1, Lsm6,
LTO1, Lyar, Mak16, Malsu1, Mcat, Mdn1, Mettl15, Mettl17, Mettl5, Mphosph10, Mphosph6, Mpv17l2, Mrm1, Mrm2, Mrm3, Mrps2, Mrto4, mt-Rnr1, mt-Rnr2, Mterf3, Mterf4, Mtg1, Mtrex, Myef2, Myg1,
Nat10, Ndufab1, Ngdn, Ngrn, Nhp2, Nip7, Nle1, Nmd3, Noa1, Nob1, Noc2l, Nol10, Nol11, Nol6, Nol7, Nol8, Nol9, Nom1, Nop14, Nop16, Nop2, Nop53, Nop56, Nop58, Nop9,
Npm1, Npm3, Nsa2, Nsun2, Nsun4, Nsun5, Nsun6, Nup160, Nup88, Pak1ip1, Pdcd11, Pdcd2, Pelp1, Pih1d1, Pih1d2, Pin4, Pno1, Pop4, Pop5, Ppan, Prkdc, Pwp1, Pwp2, Ran, Rasl2-9,
Rbfa, Rbm34, Rcc1l, Rexo1, Rexo4, Rexo5, Riok1, Riok2, Riok3, Rmrp, Rnasel, Rpf1, Rpf2, Rpl10l, Rpl11, Rpl14, Rpl24, Rpl27, Rpl35, Rpl35a, Rpl37, Rpl38, Rpl5, Rpl7, Rpl7l1,
Rpp40, Rps10, Rps11, Rps12, Rps13, Rps14, Rps15, Rps15a, Rps16, Rps17, Rps19, Rps19bp1, Rps21, Rps23, Rps24, Rps25, Rps27, Rps27a, Rps27l, Rps3a1, Rps4x, Rps5, Rps7, Rps8, Rps9,
Rpsa, Rpusd1, Rpusd2, Rpusd3, Rpusd4, Rrp1, Rrp15, Rrp1b, Rrp36, Rrp9, Rsl24d1, Sart1, Sdad1, Sde2, Slx9, Spout1, Srfbp1, Tbl3, Tfb1m, Tfb2m, Tma16, Trmt112, Tsr2, Tsr3, Tufm,
Urb1, Utp11, Utp14a, Utp14b, Utp15, Utp18, Utp20, Utp23, Utp25, Utp3, Utp4, Utp6, Wdr18, Wdr3, Wdr36, Wdr43, Wdr46, Wdr55, Wdr74, Xrcc5, Ybey, Zcchc4, Zfp574, Zfp622, Znhit3,
Znhit6

GO term: ribosome biogenesis
A cellular process that results in the biosynthesis of constituent macromolecules, assembly, and arrangement of constituent parts of ribosome subunits; includes transport to the sites of protein synthesis.
Identifier: GO:0042254
Synonyms: ribosome biogenesis and assembly
Parent terms: is a ribonucleoprotein complex biogenesis
Child terms with annotated genes: ribosomal subunit export from nucleus (15); rRNA processing (192); ribosome assembly (71); ribosomal large subunit biogenesis (80); ribosomal small subunit biogenesis (115)
